# GOMF_PEPTIDASE_INHIBITOR_ACTIVITY

Organism: Mus musculus
Source: MSigDB 2026.2.Mm, GO molecular function

peptidase inhibitor activity

Members (221):
Ltf, Wfdc1, Ngp, Serpind1, Usp14, Serpinb9b, Cst7, Serpina3j, Naip6, Cst13, Wap, Timp4, Serpinb6b, Gapdh, AI182371, Wfdc6b, Serpinf2, Serpinb9e, Thbs1, Timp1, C3, Slco6d1, Wfdc10, Serpina3k, Serpinb3c,
Cast, Wfikkn1, Wfdc12, Capn2, Serpine3, Serpinb3a, Cst5, Serpinb13, Serpinb6a, Furin, Spink7, Wfdc21, Pcsk5, Spint3, Simc1, Serpinb6e, Slco5a1, Xiap, C4a, Timp3, Serpini1, Gbp2, Serpine2, Serpina7, Col7a1,
Serpina3i, Wfdc17, Serpinb6d, Anxa2, Mansc4, Serpina6, Stfa3, Slco1a7, Serpinb9d, Serpina11, Psmf1, Spink5, Hrg, Wfdc3, Stfa2, Serpinh1, Serpinb1a, Agt, Gm36368, Cst6, Papln, Itih4, Cst3, Serpina3g, Stfa1,
Csta3, Birc6, Smr3a, Cst12, Cstdc6, Wfdc6a, Spint2, Slpi, Serpinb6c, Wfdc13, Spock1, A2ml1, Gapdhrt2, Serpina1c, Snca, Fst, Renbp, App, Wfdc9, Cst9, Tfpi2, Aplp2, Csn2, Naip2, Spink6,
A2m, Serpinb9f, Ahsg, Col6a3, Umodl1, Serpina12, Gbp2b, Serpinb3d, Spink4, Wfdc5, Naip1, Uchl5, Gbp5, Wfdc11, Wfdc2, Reck, Cstdc5, Cstdc4, Serpinb12, Prnp, C4b, Hc, Serpinb11, Spint4, Serpinb7,
Pzp, Crim1, Cst8, Wfdc16, Serpinb9c, Spink10, Pcsk1n, Mug2, Cd109, Cstb, Naip5, Serpinc1, Gpc3, Serpinb9g, Fam210a, Crb2, Serpina1d, Mug1, Cstdc2, Sorl1, Csta2, Gm10267, Serpina3m, Serping1, Serpinb3b,
Timp2, Stfa2l1, Serpina3n, Smr2l, Itih1, Spink1, Spock2, Cst11, Agrn, Ambp, Spink2, Bin1, Gapdhrt, Eppin, Wfdc8, Serpina3b, Cstdc1, Lxn, Ngf, Serpina1e, Spink14, Serpinb9, Fetub, Arrb1, Kng1,
Serpina1a, Pttg1, Wfdc18, Spock3, Slco1a8, Serpina3a, Col28a1, Itih6, Spint5, Serpina5, Serpina9, Wfdc15b, Serpina1f, Nol3, Serpina1b, Serpina3f, Serpinb5, Wfikkn2, Serpina3c, Rarres1, Kng2, Itih5, Bst2, Serpina10, Nlrp2,
Serpinb2, Serpine1, Serpina16, Itih2, Serpinb1b, Cstl1, Serpini2, Serpinb9h, Itih3, Serpinb1c, Spink12, Ctla2b, Tfpi, Smr2, Serpinb8, Csta1, Serpinf1, Spint1, Mug5, Wfdc15a, Park7

Exact source: GO:0030414
